Set: CTCF_BE2C_hg19_1 (part 2 of 3)
Species: Homo sapiens
Database: Harmonizome dataset ENCODE Transcription Factor Binding Site Profiles
Set type: transcription factor binding site profile
Association: gene-transcription factor binding site profile associations by binding of transcription factor near transcription start site of gene in cell line
Measurement: transcription factor DNA-binding by ChIP-seq

Genes, continued:
HCG25, HCN1, HCN2, HCN3, HCRT, HCRTR1, HDAC10, HDAC2, HDAC3, HDAC4, HDAC5, HDAC7, HDDC3, HDGF, HDGFL3, HDHD5, HDLBP, HEATR1, HEATR3, HEATR5A, HEATR6, HEBP1, HEBP2, HECTD1, HECTD2,
HECW2, HEG1, HELQ, HELZ2, HEPACAM, HEPACAM2, HERC5, HERC6, HERPUD1, HES1, HES3, HES4, HES6, HEXB, HEXD, HEXIM1, HEXIM2, HEYL, HFM1, HGF, HGFAC, HGSNAT, HHAT, HHEX, HHIP,
HHIPL2, HIBADH, HIBCH, HIC1, HIF1A, HIF1AN, HIGD1C, HIGD2B, HILPDA, HINT1, HINT2, HINT3, HIP1R, HIPK1, HIPK2, HIPK3, HIRA, HIVEP3, HLA-L, HLCS, HLTF, HLX, HM13, HMBOX1, HMCN1,
HMG20A, HMGA1, HMGB2, HMGB3P1, HMGCLL1, HMGCR, HMGN2, HMGN3, HMGN4, HMGXB3, HMMR, HMOX1, HMOX2, HMSD, HNF1A-AS1, HNRNPA0, HNRNPA1L2, HNRNPA3, HNRNPD, HNRNPDL, HNRNPF, HNRNPH1, HNRNPH3, HNRNPK, HNRNPKP3,
HNRNPL, HNRNPLL, HNRNPU, HNRNPUL1, HOATZ, HOGA1, HOMER3, HOMEZ, HOOK2, HOOK3, HOXA10, HOXA10-HOXA9, HOXA5, HOXA9, HOXB5, HOXB6, HOXB7, HOXB8, HOXC10, HOXC4, HOXC5, HOXC6, HOXC9, HOXD10, HOXD13,
HPCA, HPCAL1, HPD, HPGD, HPGDS, HPS3, HPS6, HPX, HR, HRCT1, HRK, HROB, HS1BP3, HS3ST2, HS3ST3B1, HSCB, HSD17B1, HSD17B10, HSD17B11, HSD17B12, HSD17B14, HSD17B4, HSD17B6, HSD3B7, HSDL1,
HSDL2, HSF2, HSP90AB1, HSPA13, HSPA2, HSPA4L, HSPA6, HSPB6, HSPH1, HTR1A, HTR1E, HTR2B, HTR3A, HTR3B, HTR7, HTR7P1, HTRA4, HTT, HTT-AS, HUNK, HYAL2, HYAL3, HYCC1, HYCC2, HYDIN,
HYI, HYKK, HYOU1, IAH1, IAPP, IARS1, IBA57, IBTK, ICA1L, ICAM1, ICOSLG, ID2, IDE, IDH1, IDS, IDUA, IER2, IER3, IFFO1, IFI27L2, IFI35, IFI6, IFIT1, IFIT5, IFNAR1,
IFNAR2, IFNB1, IFNG, IFNW1, IFT122, IFT172, IFT22, IFT25, IFT27, IFT38, IFT46, IFT56, IFT74, IFT80, IFT81, IGBP1, IGF1R, IGF2, IGF2BP1, IGF2BP3, IGF2R, IGFBP2, IGFBP3, IGFBP4, IGFBP5,
IGFBP6, IGFBPL1, IGFLR1, IGHMBP2, IGSF11, IGSF22, IGSF3, IGSF9, IGSF9B, IKBIP, IKBKB, IKBKE, IKZF2, IKZF4, IKZF5, IL12A, IL12B, IL13, IL13RA2, IL17C, IL17D, IL17RC, IL19, IL1RAP, IL1RAPL1,
IL1RAPL2, IL20, IL27, IL27RA, IL36R, IL40, IL6, IL6R, IL7, IL9, ILF2, ILF3, ILK, IMMP2L, IMP3, IMP4, IMPA2, INA, INAVA, INCENP, ING2, ING5, INHBE, INIP, INKA1,
INKA2, INO80, INO80D, INPP1, INPP4A, INPP4B, INPP5A, INPP5E, INPP5K, INPPL1, INSL6, INSM1, INSM2, INSR, INSRR, INSYN2A, INSYN2B, INTS1, INTS10, INTS12, INTS14, INTS15, INTS3, INTS4, INTS6,
INTS7, INTS8, INTS9, INVS, IP6K3, IPMK, IPO13, IPO7, IPO8, IPO9, IQCB1, IQCC, IQCE, IQCH, IQCN, IQGAP2, IQGAP3, IRAG1-AS1, IRAK1BP1, IRAK2, IRAK4, IREB2, IRF1, IRF2BP2, IRF2BPL,
IRF3, IRF9, IRGM, IRGQ, IRS1, IRS2, IRX5, IRX6, ISCU, ISG15, ISG20, ISG20L2, ISLR2, ISOC1, ISOC2, IST1, ISY1, ISY1-RAB43, ISYNA1, ITFG1, ITFG2, ITGA1, ITGA10, ITGA2, ITGA3,
ITGA4, ITGA6, ITGA8, ITGA9, ITGB3, ITGB5, ITGB8, ITLN1, ITLN2, ITM2B, ITM2C, ITPK1, ITPKA, ITPKB, ITPKC, ITPR2, ITPRID2, IWS1, IZUMO4, JADE1, JADE2, JADE3, JAG1, JAG2, JAK2,
JAKMIP1, JAKMIP2, JAM2, JAML, JARID2, JAZF1, JAZF1-AS1, JDP2, JKAMP, JMJD1C, JMJD6, JMJD8, JOSD1, JPH1, JRK, JRKL, JUN, JUND, JUP, KANK1, KAT2B, KAT5, KAT6A, KAT6B, KAT8,
KATNA1, KATNB1, KATNBL1, KAZALD1, KBTBD11, KBTBD13, KBTBD3, KBTBD7, KCNA1, KCNA2, KCNA3, KCNA7, KCNB1, KCNB2, KCNC1, KCND1, KCND2, KCNE1, KCNF1, KCNG3, KCNH1, KCNH2, KCNH3, KCNH4, KCNH6,
KCNH8, KCNIP2, KCNJ11, KCNJ18, KCNJ2, KCNJ5-AS1, KCNJ6, KCNJ8, KCNK13, KCNK15, KCNK3, KCNK5, KCNK9, KCNMA1, KCNN2, KCNN3, KCNQ1OT1, KCNQ3, KCNQ5, KCNS2, KCNS3, KCNT1, KCNT2, KCNV1, KCTD11,
KCTD12, KCTD15, KCTD16, KCTD18, KCTD19, KCTD20, KCTD3, KCTD6, KCTD8, KDELR1, KDELR3, KDM1A, KDM1B, KDM2B, KDM3A, KDM3B, KDM4C, KDM5A, KDM5C, KDM7A, KGD4, KHDC1, KHDC4, KHDRBS3, KHK,
KHNYN, KHSRP, KIAA0040, KIAA0232, KIAA0513, KIAA0586, KIAA1191, KIAA1328, KIAA1549, KIAA1549L, KIAA1671, KIF11, KIF13A, KIF14, KIF16B, KIF18B, KIF1A, KIF1B, KIF20A, KIF20B, KIF21A, KIF22, KIF26A, KIF26B, KIF27,
KIF2A, KIF3A, KIF5A, KIF5C, KIF9, KIFAP3, KIFBP, KIFC2, KIFC3, KIRREL1, KIRREL3-AS3, KISS1R, KIT, KITLG, KIZ, KLC2, KLC3, KLF1, KLF12, KLF14, KLF16, KLF5, KLF6, KLF7, KLHDC10,
KLHDC2, KLHDC8B, KLHDC9, KLHL12, KLHL13, KLHL15, KLHL18, KLHL20, KLHL21, KLHL22, KLHL27, KLHL29, KLHL3, KLHL30, KLHL32, KLHL35, KLHL42, KLHL5, KLHL7, KLHL8, KLK10, KLRC4, KLRC4-KLRK1, KMO, KMT2A,
KMT2D, KMT2E, KMT5B, KMT5C, KNL1, KPNA3, KPNA4, KPNA6, KPTN, KRABD3, KRABD5, KREMEN2, KRI1, KRIT1, KRT15, KRT20, KRT8P41, KRTAP5-10, KRTAP5-5, KRTAP7-1, KRTCAP2, KRTCAP3, KTN1, KTN1-AS1, KY,
KYAT1, L2HGDH, L3HYPDH, L3MBTL1, LACTB, LACTB2, LAMA3, LAMA5, LAMB1, LAMB2, LAMC1, LAMC2, LAMC3, LAMP5, LAMTOR1, LAMTOR2, LAMTOR4, LANCL2, LANCL3, LAP3, LAPTM4A, LAPTM4B, LARP1B, LARP6, LARP7,
LASP1, LBH, LBX1, LCA5L, LCAT, LCE1F, LCE3A, LCLAT1, LCN1, LCN10, LCN15, LCN2, LCN8, LCOR, LCORL, LCTL, LDAF1, LDB1, LDHAL6A, LDHB, LDHC, LDLRAD4, LEMD3, LENEP, LENG1,
LENG9, LEO1, LETM1, LETM2, LETMD1, LFNG, LGALS1, LGALS3BP, LGI1, LGI4, LGR5, LGR6, LHB, LHFPL2, LHFPL4, LHFPL5, LHFPL7, LHPP, LHX8, LIAS, LIF, LIG1, LIG3, LIG4, LIMCH1,
LIMD1, LIMD2, LIMK2, LIN28B, LIN37, LIN52, LIN54, LIN7A, LIN7B, LIN9, LINC00029, LINC00160, LINC00173, LINC00207, LINC00226, LINC00229, LINC00235, LINC00240, LINC00254, LINC00273, LINC00339, LINC00347, LINC00460, LINC00472, LINC00473,
LINC00475, LINC00482, LINC00486, LINC00518, LINC00574, LINC00612, LINC00652, LINC01011, LINC01465, LINC01550, LINC01551, LINC01600, LINC01621, LINC01963, LINC02210, LINC02389, LINC02716, LINC02870, LINC02872, LINC02875, LINC02902, LINC02908, LINC02913, LINC03040, LINC03147,
LINGO1, LIPT1, LIX1, LKAAEAR1, LLGL2, LMBR1, LMBR1L, LMBRD1, LMCD1, LMNA, LMNB1, LMNB2, LMO1, LMOD1, LMOD3, LMTK2, LNP1, LNPEP, LNX2, LOC100128076, LOC100128164, LOC100128239, LOC100128531, LOC100128993, LOC100129027,
LOC100129361, LOC100129620, LOC100130093, LOC100130298, LOC100130417, LOC100130451, LOC100130700, LOC100130950, LOC100130987, LOC100132111, LOC100132352, LOC100132356, LOC100132891, LOC100133091, LOC100133286, LOC100133461, LOC100190940, LOC100192426, LOC100268168, LOC100270746, LOC100270804, LOC100287042, LOC100287846, LOC100287944, LOC100288069,
LOC100288181, LOC100289361, LOC100289561, LOC100379224, LOC100499194, LOC100499489, LOC100505478, LOC100505549, LOC100505622, LOC100505658, LOC100505666, LOC100505795, LOC100505978, LOC100506368, LOC100506474, LOC100506746, LOC100507140, LOC100507156, LOC100507194, LOC100507217, LOC100507250, LOC100507346, LOC100507373, LOC100507424, LOC100507501,
LOC100507557, LOC100507577, LOC100507600, LOC100630918, LOC100630923, LOC100631378, LOC100652770, LOC113230, LOC145783, LOC148413, LOC150776, LOC153684, LOC154449, LOC154761, LOC200772, LOC253044, LOC256880, LOC283194, LOC283299, LOC283335, LOC283731, LOC284009, LOC284080, LOC284395, LOC284632,
LOC284648, LOC284837, LOC284950, LOC285484, LOC285626, LOC285692, LOC285847, LOC286190, LOC286238, LOC339529, LOC339593, LOC339803, LOC339874, LOC340107, LOC344967, LOC389247, LOC391322, LOC400940, LOC401463, LOC439994, LOC440028, LOC440117, LOC440600, LOC440700, LOC63930,
LOC642236, LOC642852, LOC643542, LOC643923, LOC644145, LOC644838, LOC645513, LOC646903, LOC646938, LOC646999, LOC648691, LOC648987, LOC652276, LOC653486, LOC727710, LOC727896, LOC728084, LOC728743, LOC728752, LOC729609, LOC729970, LOC730101, LOC730668, LOC81691, LOC90784,
LOC91450, LOC93622, LOH12CR2, LONP1, LONRF2, LOX, LOXHD1, LOXL1, LPA, LPAR1, LPAR3, LPCAT2, LPCAT3, LPCAT4, LPGAT1, LPIN1, LPIN3, LPXN, LRATD1, LRATD2, LRBA, LRCH1, LRFN2, LRG1, LRIF1,
LRIG1, LRIG2, LRP1, LRP10, LRP11, LRP4, LRP5L, LRRC1, LRRC10B, LRRC2, LRRC20, LRRC32, LRRC34, LRRC36, LRRC37A3, LRRC3C, LRRC4, LRRC41, LRRC42, LRRC45, LRRC46, LRRC49, LRRC4C, LRRC57, LRRC58,
LRRC59, LRRC61, LRRC71, LRRC8A, LRRC8C, LRRC8C-DT, LRRFIP2, LRRK1, LRRN3, LRRN4, LRRTM2, LRRTM3, LRRTM4, LRSAM1, LRWD1, LSG1, LSM11, LSM14A, LSM14B, LSM4, LSM6, LSMEM1, LSR, LSS, LTB4R2,
LTBP1, LTBP2, LTBP4, LTO1, LUC7L2, LURAP1L, LUZP2, LXN, LYL1, LYN, LYPD6, LYPD6B, LYPLAL1, LYRM7, LYRM9, LYSET, LYSMD1, LYSMD3, LYST, LZIC, LZTR1, LZTS2, M6PR, MAB21L2, MACC1,
MACF1, MACIR, MACROH2A2, MAD2L1, MADCAM1, MADD, MAF, MAFA, MAFB, MAFG, MAFG-AS1, MAGEA8, MAGEB2, MAGED1, MAGED2, MAGEH1, MAGEL2, MAGI1, MAGI3, MAGIX, MAIP1, MALL, MALT1, MAMDC4, MAML2,
MAML3, MAN1A1, MAN1C1, MAN2A1, MAN2A2, MAN2B2, MAN2C1, MANBA, MANEA, MANEAL, MANF, MANSC1, MAOA, MAP1A, MAP1LC3B, MAP1LC3C, MAP2, MAP2K1, MAP2K7, MAP3K10, MAP3K12, MAP3K13, MAP3K14, MAP3K15, MAP3K20,
MAP3K3, MAP3K4, MAP3K5, MAP3K6, MAP4K2, MAP4K5, MAP6, MAP6D1, MAP7, MAPK1, MAPK11, MAPK14, MAPK1IP1L, MAPK3, MAPK8IP3, MAPK9, MAPKAPK3, MAPKBP1, MAPRE1, MAPT, MARCHF11, MARCHF2, MARCHF3, MARCHF5, MARCHF6,
MARCHF7, MARCHF9, MARCKS, MARCKSL1, MARF1, MARK1, MARK2, MARK3, MARS1, MARS2, MARVELD1, MAST1, MAST4, MASTL, MAT1A, MAT2A, MAT2B, MATCAP1, MATCAP2, MATK, MATN1, MATN2, MATN4, MATR3, MAU2,
MAX, MAZ, MB, MB21D2, MBD3, MBD4, MBD5, MBD6, MBLAC1, MBLAC2, MBNL2, MBOAT4, MBOAT7, MBP, MBTPS1, MBTPS2, MC1R, MC3R, MC5R, MCC, MCCC1, MCCD1, MCEMP1, MCF2L, MCF2L-AS1,
MCFD2, MCHR1, MCIDAS, MCL1, MCM10, MCM3, MCM3AP, MCM3AP-AS1, MCRS1, MCTP1, MDC1, MDGA1, MDH2, MDM2, MDN1, MDP1, MEAF6, MEAK7, MECOM, MED11, MED12L, MED13, MED13L, MED14, MED17,
MED20, MED22, MED23, MED25, MED26, MED28, MED29, MED4, MED7, MEF2D, MEG3, MEGF10, MEGF11, MEGF8, MEGF9, MEIG1, MEIS2, MELTF, MELTF-AS1, MEMO1, MEOX2, MEPCE, MEPE, MERTK, MESP1,
MESP2, MEST, MESTIT1, METAP1, METAP1D, METRN, METTL14, METTL17, METTL21A, METTL23, METTL25, METTL25B, METTL26, METTL2A, METTL2B, METTL5, METTL6, METTL8, MEX3B, MEX3C, MFF, MFGE8, MFSD11, MFSD8, MGA,
MGARP, MGAT2, MGAT4C, MGAT5B, MGC12916, MGC16025, MGC72080, MGLL, MGME1, MGRN1, MGST3, MIB1, MICAL1, MICAL2, MICAL3, MICU3, MID1IP1, MIDEAS, MIDN, MIEN1, MIER3, MIF, MIF4GD, MINAR1, MINDY1,
MINDY2, MINDY4, MINPP1, MIOX, MIPEP, MIPOL1, MIR1-1, MIR100HG, MIR101-1, MIR1181, MIR1207, MIR1224, MIR1226, MIR1227, MIR1228, MIR1238, MIR124-3, MIR1243, MIR1245A, MIR1245B, MIR1247, MIR1252, MIR125B1, MIR126, MIR1260B,
MIR1281, MIR1287, MIR129-1, MIR1306, MIR130A, MIR1322, MIR136, MIR137, MIR138-1, MIR141, MIR142, MIR143, MIR145, MIR148B, MIR150, MIR152, MIR153-1, MIR1538, MIR155, MIR17, MIR17HG, MIR184, MIR188, MIR18A, MIR1908,
MIR191, MIR1915, MIR1915HG, MIR193A, MIR197, MIR19A, MIR200C, MIR202, MIR20A, MIR21, MIR2110, MIR22, MIR2277, MIR23A, MIR23AHG, MIR24-1, MIR24-2, MIR25, MIR2682, MIR26A1, MIR27A, MIR2861, MIR29A, MIR3074, MIR3124,
MIR3128, MIR3130-1, MIR3130-2, MIR3131, MIR3141, MIR3143, MIR3148, MIR3151, MIR3155A, MIR3155B, MIR3158-1, MIR3158-2, MIR3167, MIR3185, MIR3188, MIR3189, MIR3190, MIR3191, MIR3196, MIR3198-2, MIR3199-1, MIR3199-2, MIR320B1, MIR330, MIR33B,
MIR345, MIR34C, MIR3529, MIR3609, MIR3613, MIR3614, MIR3615, MIR3618, MIR3648-1, MIR3651, MIR3654, MIR3659, MIR365A, MIR3661, MIR3663, MIR3678, MIR3684, MIR3687-1, MIR375, MIR378D2, MIR3907, MIR3908, MIR3909, MIR3912, MIR3913-1,
MIR3913-2, MIR3925, MIR3935, MIR3939, MIR3940, MIR3960, MIR425, MIR4253, MIR4254, MIR4262, MIR4273, MIR4274, MIR4278, MIR4279, MIR4281, MIR4289, MIR4291, MIR4304, MIR4308, MIR432, MIR4322, MIR4323, MIR4439, MIR4443, MIR4469,
MIR4472-2, MIR4485, MIR4488, MIR4492, MIR449A, MIR449B, MIR449C, MIR4500, MIR4500HG, MIR4505, MIR4513, MIR4514, MIR4515, MIR4521, MIR4526, MIR4529, MIR4530, MIR4531, MIR4536-1, MIR4540, MIR4633, MIR4638, MIR4643, MIR4645, MIR4647,
MIR4649, MIR4651, MIR4652, MIR4655, MIR4658, MIR4665, MIR4666A, MIR4672, MIR4677, MIR4678, MIR4683, MIR4686, MIR4687, MIR4690, MIR4695, MIR4697, MIR4700, MIR4705, MIR4709, MIR4712, MIR4714, MIR4724, MIR4729, MIR4733, MIR4734,
MIR4738, MIR4739, MIR4740, MIR4754, MIR4757, MIR4761, MIR4763, MIR4767, MIR4777, MIR4784, MIR4785, MIR4801, MIR484, MIR532, MIR548A2, MIR548AL, MIR548F3, MIR548Q, MIR548W, MIR564, MIR567, MIR578, MIR589, MIR601, MIR602,
MIR614, MIR615, MIR618, MIR630, MIR636, MIR638, MIR646HG, MIR648, MIR663A, MIR663B, MIR7-2, MIR708, MIR759, MIR760, MIR762, MIR765, MIR769, MIR770, MIR9-1, MIR9-2HG, MIR92B, MIR93, MIR937, MIR942, MIR99AHG,
MIRLET7A3, MIRLET7B, MIRLET7BHG, MIRLET7I, MIS18A, MIS18BP1, MISO1, MITD1, MITF, MIX23, MIXL1, MKKS, MKNK1, MKNK2, MKS1, MLEC, MLF2, MLH1, MLH3, MLKL, MLLT1, MLLT10, MLLT10P1, MLLT11, MLNR,
MLST8, MLX, MMAA, MMACHC, MMD2, MMGT1, MMP10, MMP11, MMP14, MMP16, MMP17, MMP24, MMP28, MNAT1, MND1, MNMIP1, MOAP1, MOB1A, MOB1B, MOB3A, MOB3B, MOGAT1, MOGS, MON1A, MON1B,
MORC2, MORC2-AS1, MORC4, MORF4L1, MORF4L2, MORN3, MORN4, MORN5, MOSMO, MOSPD3, MOV10, MOXD1, MPC1, MPC2, MPG, MPI, MPLKIP, MPND, MPP2, MPST, MPV17, MPV17L2, MPZL1, MRAS, MREG,
MRFAP1, MRFAP1L1, MRGPRF, MRGPRG, MRGPRG-AS1, MRGPRX4, MRM1, MRM2, MRNIP, MROH6, MROH8, MRPL1, MRPL10, MRPL11, MRPL12, MRPL14, MRPL17, MRPL21, MRPL23, MRPL30, MRPL33, MRPL34, MRPL38, MRPL39, MRPL4,
MRPL40, MRPL41, MRPL42, MRPL46, MRPL51, MRPL54, MRPL55, MRPL58, MRPS11, MRPS12, MRPS16, MRPS18C, MRPS2, MRPS27, MRPS28, MRPS30, MRPS31, MRPS33, MRPS34, MRPS6, MRPS7, MRRF, MS4A15, MS4A6E, MS4A8,
MSANTD4, MSC, MSH3, MSI1, MSI2, MSL1, MSL2, MSL3, MSRB1, MST1, MST1P2, MSTO2P, MSX1, MSX2, MSX2P1, MT1DP, MT1IP, MT2A, MTA3, MTARC1, MTCH2, MTDH, MTERF1, MTF1, MTF2,
MTFMT, MTFP1, MTFR1, MTFR1L, MTG1, MTHFD1L, MTHFD2, MTHFS, MTIF2, MTMR3, MTMR4, MTMR6, MTMR7, MTMR9, MTMR9LP, MTO1, MTOR, MTPAP, MTRES1, MTREX, MTRNR2L1, MTRNR2L8, MTSS1, MTTP, MTUS1,
MTX1, MTX3, MUC1, MUCL1, MUCL3, MUS81, MVB12A, MVP, MXD1, MXD3, MXI1, MXRA7, MYBBP1A, MYBL1, MYC, MYCBP2, MYCBPAP, MYCL, MYCN, MYCNOS, MYD88, MYEOV, MYG1, MYH7B, MYH9,
MYL12A, MYL6, MYL6B, MYL9, MYLIP, MYLK4, MYNN, MYO15B, MYO18A, MYO19, MYO1B, MYO1D, MYO1F, MYO1H, MYO3A, MYO7A, MYO9A, MYOD1, MYOF, MYOG, MYOM3, MYORG, MYPOP, MYRF, MYSM1,
MZT2A, MZT2B, N4BP1, N4BP2, N4BP2L2, NAA15, NAA20, NAA38, NAA40, NAA50, NAA80, NAAA, NAB2, NABP2, NADK, NADK2, NAE1, NAGA, NAGS, NAIF1, NALF1, NALF2, NANOS2, NANS, NAP1L1,
NAPA, NAPB, NAPRT, NASP, NAT10, NAT14, NAV1, NAXD, NBEA, NBN, NBPF10, NBPF15, NBPF7P, NBR1, NBR2, NCALD, NCAM1, NCAM2, NCAPD2, NCAPG2, NCBP2, NCBP3, NCCRP1, NCEH1, NCK1,
NCKAP1, NCKIPSD, NCOA2, NCOA3, NCOA4, NCOA5, NCOA6, NCOA7, NCOR1, NCOR2, NCR2, NCR3LG1, NCS1, NDC1, NDE1, NDEL1, NDFIP1, NDNF, NDRG1, NDRG3, NDRG4, NDST3, NDUFA13, NDUFA6, NDUFA7,
NDUFA8, NDUFAB1, NDUFAF3, NDUFAF4, NDUFAF5, NDUFAF6, NDUFAF8, NDUFB10, NDUFB11, NDUFB3, NDUFB6, NDUFB7, NDUFB9, NDUFC1, NDUFC2, NDUFC2-KCTD14, NDUFS7, NDUFV1, NECAB2, NECAP1, NECAP2, NECTIN1, NECTIN2, NEDD4, NEDD4L,
NEDD8, NEDD8-MDP1, NEFH, NEFL, NEFM, NEGR1, NEK1, NEK3, NEK5, NEK7, NEK8, NELFA, NEMF, NEO1, NES, NETO2, NEU1, NEU4, NEURL1B, NEURL2, NEURL3, NEUROG2, NEXMIF, NFAM1, NFASC,
NFAT5, NFATC3, NFATC4, NFE2L1, NFE2L2, NFIB, NFIC, NFIL3, NFKB1, NFKB2, NFKBIA, NFKBIB, NFKBIE, NFKBIL1, NFS1, NFU1, NFYA, NGDN, NGFR, NHEJ1, NHERF1, NHERF2, NHLRC1, NHLRC2, NHLRC4,
NHS, NHSL1-AS1, NHSL2, NHSL3, NIBAN2, NID1, NID2, NIF3L1, NIFK, NIP7, NIPA2, NIPAL1, NIPAL3, NIPBL, NIPSNAP2, NIT1, NKAIN2, NKAPD1, NKD1, NKD2, NKIRAS1, NKX2-1, NKX2-5, NKX6-1, NLE1,
NLGN3, NLRP8, NLRX1, NMB, NME1, NME1-NME2, NME2, NME3, NME4, NME9, NMNAT1, NMNAT2, NMRAL1, NMRK1, NMT2, NMUR1, NNAT, NNT, NOA1, NOAZFP, NOB1, NOC3L, NOCT, NOG, NOL11,
NOL12, NOL3, NOL4, NOL4L, NOL7, NOL9, NOM1, NOMO3, NONO, NOP10, NOP14, NOP53, NOPCHAP1, NOTUM, NOXA1, NOXO1, NPAT, NPBWR1, NPC1, NPC1L1, NPDC1, NPFF, NPHP3, NPHP3-ACAD11, NPHP3-AS1,
NPHS1, NPM1, NPPA, NPPA-AS1, NPPC, NPR1, NPR2, NPR3, NPRL2, NPTN, NPTX1, NPTXR, NPY, NPY1R, NPY2R, NPY4R, NPY6RP, NQO2, NR1H3, NR1I2, NR2C1, NR2F1, NR2F2, NR4A1, NR4A3,
NR6A1, NRARP, NRBF2, NRBP1, NRCAM, NRDE2, NRF1, NRG1, NRG2, NRGN, NRIP1, NRIP2, NRN1, NRN1L, NRP1, NRTN, NRXN2, NSA2, NSFL1C, NSG1, NSG2, NSL1, NSMCE1, NSMCE4A, NSUN2,
NSUN4, NSUN6, NT5C, NT5C1A, NT5DC1, NT5E, NTAN1, NTAQ1, NTHL1, NTMT1, NTPCR, NTRK1, NTRK2, NTRK3, NTS, NTSR1, NUAK2, NUBP2, NUCB1, NUCKS1, NUCLEOLIN, NUDCD2, NUDCD3, NUDT1, NUDT11,
NUDT15, NUDT16, NUDT16L1, NUDT17, NUDT18, NUDT19, NUDT3, NUDT7, NUDT8, NUDT9, NUFIP1, NUGGC, NUMB, NUP107, NUP153, NUP205, NUP210P1, NUP37, NUP43, NUP50, NUP54, NUS1, NUSAP1, NWD1, NWD2,
NXF1, NXN, NXPE3, NXPH1, NXPH3, NXT1, NYAP1, OAF, OARD1, OAS3, OAT, OAZ1, OBI1, OC90, OCA2, OCIAD2, OCRL, OCSTAMP, ODAD1, ODAD3, ODAD4, ODC1, ODF2L, ODR4, OGDHL,
OGFOD3, OGFR, OIP5, OLFM3, OLFML2A, OLFML2B, OLFML3, OLIG2, OMA1, OMP, OPA1, OPN5, OPRM1, OPTN, OR11G2, OR2A14, OR2A25, OR2C1, OR2C3, OR2L13, OR2T1, OR3A4P, OR4K2, OR4N2, OR4N5,
OR4S1, OR8B8, ORAI1, ORC1, ORC2, ORC4, ORC6, OS9, OSBP2, OSBPL11, OSBPL3, OSBPL7, OSBPL8, OSCP1, OSER1, OSGEPL1, OSGIN1, OST4, OSTC, OSTF1, OSTM1, OTOP2, OTOR, OTUD1, OTUD3,
OTUD4, OTUD7B, OTULIN, OTULINL, OVCA2, OXGR1, OXLD1, OXR1, OXT, OXTR, P2RX4, P2RX6P, P2RY1, P2RY11, P2RY13, P2RY2, P3H1, P3H2, P3H3, P3H4, P4HA1, P4HA2, P4HTM, PABIR1, PABPC1,
PABPC1L, PABPC4, PACRGL, PACS1, PACSIN3, PADI6, PAF1, PAFAH1B2, PAFAH2, PAG1, PAGE4, PAGR1, PAH, PAICS, PAIP1, PAIP2, PAK1, PAK2, PAK5, PAK6, PAK6-AS1, PALD1, PALM3, PALMD, PAM,
PAM16, PAN2, PANK1, PANK2, PANK3, PAPOLA, PAPPA, PAQR4, PAQR6, PAQR8, PARD3, PARK7, PARL, PARM1, PARP1, PARP14, PARP15, PARP16, PARP3, PARP6, PARPBP, PARVA, PASK, PATZ1, PAX2,
PAX5, PAX9, PAXBP1, PBLD, PBXIP1, PC, PCARE, PCBD2, PCBP2, PCBP3, PCCA, PCCB, PCDH1, PCDH10, PCDH12, PCDH15, PCDH17, PCDH18, PCDH7, PCDH8, PCDHA1, PCDHA10, PCDHA11, PCDHA12, PCDHA13,
PCDHA2, PCDHA4, PCDHA7, PCDHA8, PCDHAC1, PCDHAC2, PCDHB10, PCDHB11, PCDHB13, PCDHB14, PCDHB15, PCDHB16, PCDHB17P, PCDHB18P, PCDHB2, PCDHB3, PCDHB4, PCDHB5, PCDHB6, PCDHB7, PCDHB8, PCDHB9, PCDHGA1, PCDHGA10, PCDHGA11,
PCDHGA12, PCDHGA2, PCDHGA3, PCDHGA4, PCDHGA8, PCDHGA9, PCDHGB1, PCDHGB2, PCDHGB6, PCDHGB7, PCDHGC3, PCDHGC4, PCF11, PCGEM1, PCGF1, PCGF5, PCGF6, PCIF1, PCK2, PCLAF, PCLO, PCM1, PCNA, PCNP, PCNT,
PCNX1, PCOLCE, PCOLCE2, PCOTH, PCP4, PCSK1, PCSK1N, PCSK2, PCSK5, PCSK7, PCTP, PDCD1, PDCD10, PDCD11, PDCD2, PDCD4, PDCL3, PDE11A, PDE3A, PDE4A, PDE4DIP, PDE5A, PDE7A, PDE7B, PDE8A,
PDE9A, PDGFC, PDGFD, PDGFRA, PDGFRB, PDGFRL, PDIA3P1, PDIA4, PDIA5, PDIA6, PDK2, PDLIM3, PDLIM5, PDLIM7, PDP1, PDRG1, PDS5A, PDS5B, PDSS2, PDXDC1, PDXK, PDZD4, PDZD7, PDZD9, PDZRN3,
PEAK1, PEAR1, PEBP1, PEBP4, PEG10, PELI1, PELI2, PELI3, PELO, PENK, PER2, PES1, PEX1, PEX10, PEX12, PEX2, PEX26, PEX5, PEX7, PFDN2, PFDN4, PFKFB4, PFKL, PFKM, PFKP,
PFN2, PGAM1, PGAP3, PGAP4, PGBD2, PGCKA1, PGGT1B, PGLS, PGLYRP2, PGLYRP4, PGM2, PGM2L1, PGPEP1, PGRMC2, PHACTR4, PHAX, PHB1, PHC1, PHC3, PHETA2, PHF10, PHF12, PHF14, PHF19, PHF5A,
PHF7, PHF8, PHGDH, PHKA1, PHKA2, PHKB, PHKG1, PHLDA1, PHLDA2, PHLDB1, PHLDB3, PHLPP1, PHOSPHO2, PHOSPHO2-KLHL23, PHTF2, PHYHIP, PHYHIPL, PI4K2B, PIAS1, PIAS3, PICK1, PIERCE1, PIEZO1, PIGB, PIGC,
PIGF, PIGH, PIGL, PIGM, PIGN, PIGO, PIGP, PIGT, PIGU, PIGV, PIGW, PIGX, PIGZ, PIH1D1, PIH1D2, PIK3AP1, PIK3CA, PIK3IP1, PIK3R1, PIK3R2, PILRA, PIM1, PIM2, PIN1, PINK1,
PINX1, PIP4P2, PIP5K1C, PIP5KL1, PIPOX, PIR, PITPNB, PITPNC1, PITPNM1, PIWIL3, PJA2, PKD2L2, PKHD1, PKIG, PKN2, PKN3, PKNOX2, PKP4, PLA2G4C, PLA2G4D, PLA2G4F, PLAA, PLAGL1, PLAGL2, PLAUR,
PLBD2, PLCB1, PLCB2, PLCB3, PLCD3, PLCD4, PLCE1, PLCH1, PLCL1, PLCL2, PLCXD2, PLCXD3, PLD5, PLEC, PLEKHA2, PLEKHA3, PLEKHA5, PLEKHA6, PLEKHA7, PLEKHA8, PLEKHA8P1, PLEKHB2, PLEKHG1, PLEKHG2, PLEKHG4,
PLEKHH3, PLEKHJ1, PLEKHO2, PLGRKT, PLK1, PLK2, PLK3, PLK4, PLOD2, PLOD3, PLPP3, PLPP5, PLPP6, PLPPR2, PLPPR4, PLPPR5, PLRG1, PLS1, PLS3, PLSCR3, PLXDC1, PLXDC2, PLXNA2, PLXNA4, PLXNB3,
PLXND1, PMEPA1, PMPCB, PMS2, PMS2P3, PMS2P4, PMVK, PNISR, PNKD, PNMA1, PNMA2, PNMA8A, PNMT, PNOC, PNPLA3, PNPLA4, PNPLA6, PNPLA7, PNRC2, POC1B, POC1B-GALNT4, POFUT1, POFUT3, POFUT4, POGK,
POGLUT1, POGLUT2, POGZ, POLA1, POLD4, POLDIP3, POLE3, POLG, POLG2, POLH, POLI, POLM, POLQ, POLR1D, POLR1F, POLR1G, POLR2B, POLR2C, POLR2D, POLR2F, POLR2H, POLR2J, POLR2J3, POLR2J4, POLR3A,
POLR3B, POLR3E, POLR3G, POLR3GL, POLR3H, POLR3K, POM121, POM121L2, POMK, POMT1, POMT2, POP1, POP7, POPDC1, POPDC1-AS1, POPDC3, POR, POU2F1, POU2F2, POU2F3, POU3F2, POU4F1, POU5F2, POU6F1, PPA1,
PPA2, PPARD, PPAT, PPDPF, PPFIA3, PPFIBP1, PPFIBP2, PPIA, PPIB, PPIF, PPIL1, PPIL3, PPIL4, PPIL6, PPL, PPM1D, PPM1F, PPM1G, PPM1H, PPM1J, PPM1K, PPM1L, PPME1, PPOX, PPP1CA,
PPP1CB, PPP1R12A, PPP1R14A, PPP1R15A, PPP1R16B, PPP1R2, PPP1R26, PPP1R37, PPP1R3B, PPP1R3C, PPP1R3D, PPP1R3E, PPP1R42, PPP1R7, PPP1R9A, PPP1R9B, PPP2CA, PPP2CB, PPP2R2A, PPP2R5A, PPP2R5E, PPP3CA, PPP3CA-DT, PPP3R1, PPP3R2,
PPP4C, PPP4R2, PPP4R3B, PPP5C, PPP6C, PPP6R1, PPP6R2, PPRC1, PPY, PRAC2, PRAME, PRCD, PRCP, PRDM1, PRDM10, PRDM10-DT, PRDM12, PRDM13, PRDM14, PRDM16, PRDM4, PRDM5, PRDM8, PRDX1, PRDX5,
PREB, PRECSIT, PRELID1, PRELID3B, PRELP, PREP, PRH1-PRR4, PRICKLE1, PRICKLE2, PRICKLE4, PRIM1, PRIM2, PRIMA1, PRIMPOL, PRKAA1, PRKAB1, PRKAB2, PRKAG1, PRKAR1A, PRKCA, PRKCD, PRKCE, PRKCG, PRKCI, PRKCQ
